Organism: Homo sapiens
Source: GTRD 20.06
Method: at least one ChIP-seq meta-cluster of the factor in the promoter, -1000 to +100 bp from the transcription start site

Bound genes (1255):
TSLIG3B, KRR1, ZNF148, LINC03146, ZNF546, DMAC2L, PDE8A, ARFRP1, XTBD1, AL158835.2, MIR548AW, ENSG00000164393, MAML3, TTLL3, CASTOR3P, ZNF793, LEF1, STAT1, CORO1C, ZNF324B, DZIP1, CYP2A7, ENSG00000258653, TGFBI, GAS1,
ENSG00000255104, STRADB, ZNF581, SLC38A2, ZNF286B, CACNG8, TSR2, ASPHD1, DNAI4, ENSG00000228201, EIF5, ARAP3, ETV4, COQ9, TRAM1, AK5, COIL, RAD54B, NRIP1, SMG8, TMC6, ADAP2, SDC4, UTP4, COP1,
LOC105376034, PAXBP1, ATG12, CFAP298-TCP10L, PPP2R5E, TMTC2, PPP1R3D, ENSG00000235910, DAZAP2, REXO4, AC005393.1, UTP14A, ENSG00000271269, LOC100422497, CLCN3, ZNF564, AC005632.3, MIRLET7IHG, PNKP, BIVM, GIGYF2, HMG20B, DHX9, MIR3912, ENSG00000240050,
KAT8, SUPT5H, CNNM1, AL627171.1, ENSG00000283299, HOXA11-AS, DMRT3, RPS6KA2, EDRF1, MIRLET7I, NPRL2, SLC16A1, TMEM229B, PFKFB3, ENSG00000265883, YEATS2, GMPS, COL4A2, NXT1, CD99, MSC, RN7SL2, ENSG00000244573, FAXDC2, TAB1,
VPS28, CHGB, ILDR1, ABHD6, ENSG00000145979, SNHG7, RMND1, DEPDC1B, ZNF271P, ARL6IP1, DYRK1A, SERPINF1, AL157904.1, AUTS2, HELZ2, GASK1A, ID2, CRYBG1, ENSG00000226478, LINC00921, ITGB3, SPATS2L, LINC02576, TP53INP2, LENG8,
TTC28, ROBO1, CCDC88A, CPSF3, MXRA7, MYBBP1A, ADAT2, SNHG12, CTBP2, FRMD7, INTS12, TNFRSF12A, DYNC2I2, LINC01485, SLC12A9, CEP85, TCEAL8P1, ACADVL, VPS50, CLIC5, MAP3K8, SNHG25, SENP8, RPL36, RPL32P27,
HSDL2, GTF2B, SP1, CBLN3, NLE1, HDHD5-AS1, IL16, ZNF700, NPAT, CTNNA2, SEPTIN1, CDCA7P1, DCLRE1A, ENSG00000230021, XRRA1, ZNF48, SMG5, CCDC169, SEPTIN10, ZNF408, TXNDC11, NLN, SKA3, C1S, ZDHHC12,
PSMC3, RAC3, WNT8A, SAP130, LINC01641, AL449423.1, UBE2L3, ENSG00000234336, ENSG00000273961, CNKSR3, RPS27L, TSC1, TAFA2, PHLDA1, ENSG00000267179, UBR7, FCHO2, ENSG00000249673, HOXC4, ENSG00000228962, HEMK1, CFL1, ELOA, SLC9A1, WDR45,
ADAMTS1, SLC12A9-AS1, MRPL41, EBI3, NPHP3-ACAD11, CA8, ZNF214, PAK1, ARRDC1, ZBTB35, NLRP14, RAB5C, SCART1, INSYN2A, CCDC159, ENSG00000236021, CNNM2, INPP5D, GGA1, TUBGCP4, ARMH3, EIF4A3, SAR1A, PRDX2, KBTBD11,
TNFRSF10B, IL15RA, PKD2L2, TRIM37, ERMAP, NHLRC2, CXADR, VPS39, CEACAM21, CXCL16, GRWD1, ENSG00000279095, FES, SMIM10, SFT2D3, SLC25A39, MIR3908, HEBP2, EIF4B, LACTB2-AS1, ZSCAN2, SCN3B, CEP44, OTUD6B, TMEM98,
ENSG00000228191, BRD9, AGMAT, SMG7-AS1, PKNOX1, RYR3, PYGL, ENSG00000265179, CCDC40, AC124067.1, MDH1B, TRIM65, MOB4, ATP9B, AL023806.1, PDXK, FAAP100, CEP104, NPRL3, FABP5P3, CHST10, ZNF687, GINS3, CNOT12, TRIM15,
PTPN2, FRG1HP, ENSG00000253553, GCNT1, ATAD1, DNMT1, H2BC11, ENSG00000256582, INO80E, SNORA16A, LTBP4, WEE2-AS1, DDX39A, SYCE1L, ZSCAN30, CCT6B, KDM2A, HUS1, TTC1, PHF21A, CLN8-AS1, ENSG00000232230, SHOX2, RNU6-612P, AC084346.1,
PBX2, ENSG00000260101, NEK3, FAABTP, LOC124900208, RRAS, SLX9, CPOX, BBLNP1, TNFRSF1B, ENKUR, ENSG00000232879, AP1S3, ZNF793-AS1, TRIM14, TAF1B, TMEM130, LOC105373496, CHST3, LPGAT1, PRDX1, COMMD3, TYW5, DUS2, SNRPD1,
ENSG00000229468, RPN2, MAN1A2, MTTP, ENSG00000255508, LRP1B, CDK4, ZNF233, RIPOR2, PRKDC, STRAP, MEAK7, GLMP, ISCA1, LOC124900422, RFC1, ENSG00000188280, TRIB1, PLCH2, EIF2S3, ZNF892, RN7SL555P, H4C8, MAPKAP1, DRC2,
LRRC41, DOP1B, NIPA2, PPP1CA, ZCCHC2, HK2, PHLPP1, SCN1B, PRECSIT, ENSG00000249069, CATSPERG, TMEM41A, ENSG00000250159, SRSF8CP, SLFN12, SGK3, ZNF286A, NUP54, CLHC1, EEF1G, ENSG00000196605, ARID4B, ESCO2, NR4A1, WASHC2A,
ENSG00000279393, AIRIM, PPP1R7, TNRC6C, RSRC1, SEZ6L2, FSD1, NR1H3, PHF11, RNU1-101P, H2BC18, Z98941.1, TMEM101, EIF3F, LIPA, IDE, RAD51C, ALG14, SLC2A1, KMT2D, DTWD1, CHILL1, NCK1, ANKRD10, IGSF21,
GDF9, ZFAND2A-DT, RNU1-6P, SACK1G, ENSG00000250654, ENPP5, MMD, RBFOX3, FSCN1, SLC2A1-DT, NAGLU, RN7SKP270, USP18, AP001972.1, ZNF518A, TTF2, ENSG00000261332, CYP2S1, ENSG00000280073, ACER3, RPS20P17, MANEA-DT, POU4F1, SOX9-AS1, TTLL13,
Metazoa_SRP, SNORA50C, DLK2, AP3S1, SPMIP10, DRC4, NLGN1, SLC1A5, PTGFRN, PRORP, ENSG00000245768, EMILIN2, CFAP298, CTR9, TYRO3, ENSG00000255568, AC004771.4, FAM227B, ENSG00000273106, TRAPPC10, ALKBH3-AS1, DCPH1, ZNF675, WIF1, PTK2B,
TMEM191A, LOC105375070, ST6GALNAC3, PDS5B, HIPK1, WDR90, ENSG00000171714, MCAM, SLC26A6, INAVA, H1-10, AHCYL1, SRP68, PHF12, SEC24B, MAPK8IP3, ENSG00000204422, MDM2, UQCRH, YAP1-DT, NR2F2, LTK, FHL1P1, LINC02352, TEFM,
RN7SKP114, MEF2A, AC107373.2, BAZ1A, FHAD1, DUSP12, SLC38A5, PPP3R1, PPP1R21, ENSG00000203804, SAXO2, JHY, SLC6A1, OSBPL11, KCNN2, RRP12, STX16-NPEPL1, IMPDH1, SMARCD2, ENSG00000266929, MAIP1, ENSG00000267110, RPS4X, ITIH3, NDUFC2-KCTD14,
ENSG00000283269, C6orf120, DCUN1D3, SLC7A7, SLC44A1, FGFRL1, NOTCH2, MIA2-AS1, ZNF225-AS1, LRRC37B, PDE11A, AC103925.1, ZNF462, RNU6-847P, GFI1B, PPP2R1B, MGAT4B, GABARAPL3, SVOP, VGLL3, ANXA11, PRR14, CLPTM1L, MIR3529, PASK,
CHLSN, SNX1, EIF3H, AL442128.2, ENSG00000256155, MLST8, ADA, ENSG00000257839, CIAPIN1, CHP1, LINC01235, KAT6A, RNA5SP474, PTGR2, HDAC1, TWSG1, ENSG00000270682, RND1, GRAMD2A, RDH11, PPP1R14C, NCBP2AS2, FYTTD1, MAP4K3-DT, INTS4,
CREB3L2-AS1, MRPL44, NDUFS7, SLC26A11, ENSG00000280298, TEX14, MCM4, ENSG00000253429, HEY2, STX18, ARTN, ENSG00000277524, BRWD1, ENSG00000251161, ENSG00000229421, KANSL1-AS1, LDLRAD4, FAM21EP, NUCB1-AS1, COPS3, MAPK14, RPL23A, PTPN23, AC142472.1, AL645939.4,
GALNTL5, MAP4K5, ENSG00000254596, TMEM191B, SNRNP35, CHD9NB, SKOR1-AS1, LOC124900525, GLUL, AC022509.4, PIK3R4, TRIM38, ENSG00000279886, HOMER1, ENSG00000240052, ARRB2, MSC-AS1, MMP16, ENSG00000233108, MTBP, WDR1, XPO7, TARBP2, AC015802.4, CFL1P1,
CNOT8, HEY2-AS1, KIF14, NOTCH1, ALOX12P2, DHX8, MAL2, HNRNPMP2, ALOX15, MTND5P11, ASS1P5, DST, BTG1, INTS6L-AS1, SF3A3, SLC25A16, ENSG00000231302, RORA, COL6A1, AL162713.1, PARP10, SNX14, CD160, PLA2G4C, ANGEL1,
ENSG00000258482, RIPPLY2, FRA10AC1, TARS2, NELFE, ENSG00000231441, ENSG00000269921, MTFMT, FUT3, TBC1D4, PSMD3, PLA2G15, AURKB, SNHG16, IGSF11, RN7SL93P, RASEF, ENSG00000250166, LRRN4, PCNP, TRIM46, CFAP299, ENSG00000247199, MTG1, ENSG00000236538,
MRPS34, SH3BGRL, FRYL, XPO1, C6orf141, SNHG11, PEF1, TRPC6P1, GTF2I, RHOQ, KRTCAP2, AC025437.4, DHTKD1, ADAM10, Z82244.2, HS3ST1, THTPA, EFL1, SAXO5, AC112236.2, PPM1L, NCOA2, LOC100288637, IQCH, NCBP2,
PCLAF, ITGB1BP1, IKBKB-DT, ARHGEF7-AS2, PLXND1, SOAT1, LOC105374235, CCNC, MCM8, ENSG00000231188, DRD4, CHSY3, SNRPC, FRAS1, GTF2E2, HDAC5, AL078604.2, FASTKD2, EXOSC2, VPS4B, SYNGAP1, ENSG00000267113, YME1L1, CAPN9-AS1, FHIP2B,
SNORD104, ENSG00000235790, MIR3162, SUCLG2, MIR4510, LAMP1, GPR37, AC254629.1, RFC4, ARHGEF7, CNR1, CXXC1, ENSG00000196826, CCDC47, TMEM59L, ANKS1A, ENSG00000269565, SPEG, NEXN, SRSF10, RCAN1, ENSG00000267001, SRSF1, ENSG00000267261, AC245014.1,
ETS2, ENSG00000279601, ANGPTL6, NPM1, ENSG00000235354, IL17RA, TMEM191C, SEPTIN6, FYN, TRIP13, IPCEF1, MIGA1, SCARB1, HCST, PPP1R18, OXCT1, LINC01547, SPTB, AC005224.1, TM2D1, EPCAM, ANAPC2, ENSG00000281311, CLDN23, SURF2,
FBXO8, DHRS9, AC073263.2, SPAG7, PPOX, AC135050.5, RNU6-386P, STON2, MTCO3P12, AL356859.1, RIMS2, ZBTB18, HNRNPL, AMPH, PHGDH, AC138904.3, TXNRD1, ENSG00000228624, GSE1, RNA5SP21, TNFAIP8, ENSG00000228665, TARBP1, HDHD5, SLC46A1,
CAP2, SMAD5, IMPA1, ENSG00000228285, KCNH3, ENSG00000235819, SULF2, RNU6-916P, ENOPH1, AL162258.2, TPGS1, UBAP2L, EFCAB7, MIR4665, AC027682.6, AC135457.1, ENSG00000271853, ENSG00000259753, SQSTM1, PMM1, ENC1, NFKBID, DFFB, MASTL, ENSG00000213187,
COMMD3-BMI1, BTBD19, NARS2, SALL2, SEPTIN11, DDX42, TPM4, UGDH, ENSG00000254929, ARHGAP31-AS1, LINC01132, ENSG00000279220, BBIP1, ENSG00000260173, JTB, RAPGEFL1, PVT1, ENSG00000225760, RNU5B-1, RPAIN, HNRNPDL, LINC00581, WDR73, NECAP2, UGDH-AS1,
BORCS6, SLC22A11, ENSG00000267321, AQP4, SFT2D2, XRN2, NOL6, ENSG00000267952, ENSG00000279593, HAPLN2, FAM89A, MTCH2, SINHCAF, CREB3L1, TFDP1, EDRF1-DT, CAAP1, ARPC5, ENSG00000226419, NBAS, CBX4, LRIG3, PHF10, SEC22A, SOWAHC,
ENOX1, FASTK, CCNB2, STAT6, ABCD3, JOSD1, RBM45, ENSG00000145391, MAD2L1BP, RPL41, MATR3, SLC30A7, TMEM216, RNU6-1340P, SNHG31, TRMT10A, QSER1, AFTPH, ATF7-NPFF, ENSG00000257800, THNSL1, MUC12-AS1, GON4L, ENSG00000186854, IKBKB,
H2BC4, MEN1, MED21, LINC00240, TRIB3, NAPSA, KIAA0586, PPFIA2, SLC75A1, ATP7A, C17orf58, ENSG00000248503, NEO1, KRT8, ATP23, PPP4R1, FITM2, HMGCLL1, HMGB1, SMARCA2, EYA4, R3HCC1L, PSMC2, NOVA1, NTAN1,
ZNF608, NDUFC2, MIA2, ZNF263, EPS8, AC245187.1, MRPL52, AL121890.2, SERP1, SUCLG2-DT, ANKRD40, ENSG00000267750, SHOC2, ENSG00000280202, DNA2, POC1A, DZIP1L, SNORA28, EXD1, ZNF225, RIMKLB, SSBP1, ENSG00000260342, ENSG00000266086, ENSG00000272663,
NDUFA12, AL022334.2, GXYLT2, ARPC1A, DCAF4, GNA12, PRC1, NCK1-DT, HELZ, LRRC3-DT, CLDN4, NUBP1, SLC29A2, RNVU1-22, SKIDA1, RTKN, LINC03234, APC, MTO1, AC100835.1, CENPV, LINC01359, ENSG00000271900, SSX7, CD101-AS1,
AP1S1, DNAAF3, PCDHB2, STX18-AS1, RNU6-166P, PPIAP93, PPATP1, LRIG3-DT, ATF7, WASHC3, PSMF1, LCK, MUC3A, ENSG00000231793, EPCIP-AS1, USP15, ARPC4, ENSG00000280155, LOC124903956, PLCB2, SPCS2, PEX3, OR1X5P, AC025277.1, B3GALNT2,
ZSCAN29, EEF1AKMT2, AC087521.3, SCAF11, WDR31, SPRED2, WWTR1, FBXO38, RNU6-1003P, ACACA, ID2-AS1, MIR4638, ADAR, RNU4-62P, PIPOX, GUCY1A1, CROCCP3, MTOR, AAGAB, KHNYN, MORF4L1P5, SLC7A8, LENG8-AS1, PPP2R2C, LINC00466,
CIAO2A, TRIM35, PGAM1, SCD, ENSG00000263963, COPS6, AC079834.2, FOXP1-AS1, LUZP1, GPLD1, ENSG00000176933, NEDD4, DNM1L, MIR3611, MTCL1, TYK2, MANEA, ADCYAP1, ZBTB25, DHCR7, TRIP4, USP4, HEXIM1, TRIM55, LINC02240,
NDST4, ERG28, FAM227A, BPNT2, BATF2, NRN1, DHDDS, EZR, GDI2, MTMR8, GDPD5, QTGAL, MIR4674, RF02164, GGPS1, MRPL57, GPS2, GLG1, TUBB2B, ENSG00000273988, PKNOX2, HMGN5, ENSG00000272104, SLC39A3, SCG3,
FAM13A, RECQL5, RBMS2, ATF7IP, ABCF2, KCTD11, TRPC4, CDC42, ELOVL6, POLI, AC023509.3, AL049651.2, SNORD42B, WDR74, RNU1-38P, LRP12, MAST1, BBLN, ESPN, CDKN2A, SLCO2A1, ZNF775, PHRF1, YAP1, Y_RNA,
SH2B3, NUP88, GIT2, SNAP25, TWSG1-DT, RTN1, ITGB3BP, TNRC18, ARHGAP1, PPP6R3, ARPC4-TTLL3, PCBP1-AS1, KDELR1, OTUD6B-AS1, ARIH2, TRAPPC9, VOPP1, MOSPD1, TRIM41, NPHP3, ENSG00000226881, ZC3H6, SURF1, HIPK1-AS1, HPSE,
RERE, ENSG00000148362, KRT18P45, ENSG00000268889, SNORD1C, ITGB8, ZNF346, UBAP2, C7orf25, CCDC169-SOHLH2, UBTF, TUT1, RPL36AL, AL360268.1, ENSG00000283332, ZNF852, GLCCI1, AL031665.2, AC011815.1, PDLIM5, USPL1, CEBPD, EME2, RNF13, PFAS,
EXTL2, LINC01013, SRRM1, PLAC1, PABPN1, ENSG00000258048, CHCHD7, MTHFD2, HOXA9, SMG7, LRRC45, LINC01003, STRN, KRT16P1, GSTCD, ENSG00000278883, BEST3, TGFB1, ZNF697, WDR27, ENSG00000255552, ARF4, PPP1R42, NBN, NFATC4,
TRPM6, SARNP, LHFPL2, ANKRD13B, AC092634.4, UQCC2, CD63, PSMB2, SOX6, YAP1P1, ENHO, KDM5C, PLEKHM3, ENSG00000245904, RIPOR1, CLVS2, RAB10, RUBCN, FMO5, MRPL48, MIX23, LINC02985, DENND4A, TMEM183A, ENSG00000228360,
UIMC1, ZNF280C, PNPLA7, HOXC5, DSE, DOT1L, FAM162A, FMN2, AP3S2, ELAC2, ZNF687-AS1, CMAS, STX4, NOP58, ENSG00000226900, CWC25, ENSG00000275646, SGSH, POGLUT2, RUNDC3A, SEC22B, PKNOX2-DT, TRIM36, NOVA1-DT, TRAK2,
TRMT6, ENSG00000279631, ECM1, RAB9A, RN7SL688P, GNAL, TIMM9, AASDH, LINC02848, BRD3OS, RCOR1, SYCE2, PDZD7, ALDH1A2, ZNF251, MB, TPRXL, PPP1R12B, SMCR2, ENSG00000261242, CALM1, ENSG00000233200, MTND1P14, ZKSCAN2, ZGPAT,
KANSL1, CNTNAP2, STX16, HOXD8, ITPKA, PHB2, SDAD1P3, EIF2AK2, CYB561D2, COQ10A, CYP1B1-AS1, MIR4632, THG1L, SNAI1, CCBE1, AC003102.1, ZFAND2A, CCL4, DNAJC5B, ENSG00000273997, ZFPM2, MBTPS2, AC087289.2, CBR3-AS1, BBX,
C1orf87, AKAP9, RB1CC1, ENSG00000278334, RPS7

Factor: ZNF394 (zinc finger protein 394)
